absent b cells
Mus musculus (genes given as human orthologs), Harmonizome dataset MPO Gene-Phenotype Associations

A severe form of B lymphocytopenia in which the count of B cells is very low or absent. (Human Phenotype Ontology, HP_0005365)

Link: http://www.informatics.jax.org/searches/Phat.cgi?id=MP:0008071
Set type: phenotype
Association: gene-phenotype associations from phenotyping studies of knockout mice
Measurement: association by various assays depending on phenotype

Genes (47):
ATP11C BACH2 BATF BCL11A BLNK BTK CARD11 CD22 CD4 CD40 CD79A CD79B CREBBP CYCS DCLRE1C DOCK8 EBF1 ETS1 FNIP1 GON4L IGHG1 IGHM IKZF1 IRF4 JAK3
LTA LTB LTBR MALT1 NFKBID NKX2-3 PAX5 PGM3 PIK3AP1 PIK3CD PRDM1 PRKDC RAG1 RAG2 SOX4 SPI1 SYK TCF3 TNF TNFRSF13C XRCC6 ZEB1
